Disease: panic disorder
Species: Xenopus laevis
Database: Alliance of Genome Resources disease annotations
Description: An anxiety disorder that is characterized by unexpected and repeated episodes of intense fear accompanied by physical symptoms that may include chest pain, heart palpitations, shortness of breath, dizziness, or abdominal distress.
Identifier: DOID:594
Synonyms: panic anxiety syndrome; Panic Attack; Panic Attacks; Panic Disorders
Parent terms: is a anxiety disorder
Evidence codes: IEA electronic annotation

Associated genes (14):
- npsr1.L (neuropeptide S receptor 1 L homeolog): implicated via orthology, IEA based on NPSR1 (Hsa)
- maoa.L (monoamine oxidase A L homeolog): implicated via orthology, IEA based on MAOA (Hsa)
- cckbr.L (CCKBR cholecystokinin B receptor L homeolog): implicated via orthology, IEA based on CCKBR (Hsa)
- crh.L (corticotropin releasing hormone L homeolog): implicated via orthology, IEA based on CRH (Hsa)
- nps.L (neuropeptide S L homeolog): implicated via orthology, IEA based on NPS (Hsa)
- tph2.S (tryptophan hydroxylase 2 S homeolog): implicated via orthology, IEA based on TPH2 (Hsa)
- htr1a.S (5-hydroxytryptamine (serotonin) receptor 1A, G protein-coupled S homeolog): implicated via orthology, IEA based on HTR1A (Hsa)
- cckbr.S (CCKBR cholecystokinin B receptor S homeolog): implicated via orthology, IEA based on CCKBR (Hsa)
- htr1a.L (5-hydroxytryptamine (serotonin) receptor 1A, G protein-coupled L homeolog): implicated via orthology, IEA based on HTR1A (Hsa)
- maoa.S (monoamine oxidase A S homeolog): implicated via orthology, IEA based on MAOA (Hsa)
- manea.L (mannosidase, endo-alpha L homeolog): implicated via orthology, IEA based on MANEA (Hsa)
- crh.S (corticotropin releasing hormone S homeolog): implicated via orthology, IEA based on CRH (Hsa)
- tph2.L (tryptophan hydroxylase 2 L homeolog): implicated via orthology, IEA based on TPH2 (Hsa)
- mbl2.L (mannose binding lectin 2 L homeolog): implicated via orthology, IEA based on MBL2 (Hsa)
